Organism: Homo sapiens
Source: Enrichr library PFOCR Pathways 2023
Set type: genes read from a pathway figure of a published paper
Resource: https://pfocr.wikipathways.org/

Genes (10):
ILK, GAB1, IRS1, JAK1, MDM2, GAB2, OGT, CD19, PDK1, FOXM1

Set: PMC5047222 F1
Study: PMC5047222
